Organism: Homo sapiens
Source: DGIdb

Targets (43):
- WRN (WRN RecQ like helicase): DTC
- RGS4 (regulator of G protein signaling 4): DTC
- YES1 (YES proto-oncogene 1, Src family tyrosine kinase): DTC
- C10orf67 (chromosome 10 open reading frame 67): PharmGKB
- FLT3 (fms related receptor tyrosine kinase 3): JAX-CKB
- DNMT1 (DNA methyltransferase 1): NCI
- RECQL (RecQ like helicase): DTC
- RACGAP1 (Rac GTPase activating protein 1): DTC
- KDM4A (lysine demethylase 4A): DTC
- TP53 (tumor protein p53): DTC
- DCK (deoxycytidine kinase): PharmGKB
- CYP3A4 (cytochrome P450 family 3 subfamily A member 4): DTC
- SMAD3 (SMAD family member 3): DTC
- ATAD5 (ATPase family AAA domain containing 5): DTC
- ABCG2 (ATP binding cassette subfamily G member 2 (JR blood group)): TEND
- POLH (DNA polymerase eta): DTC
- POLK (DNA polymerase kappa): DTC
- CBX1 (chromobox 1): DTC
- MECP2 (methyl-CpG binding protein 2): PharmGKB
- EHMT2 (euchromatic histone lysine methyltransferase 2): DTC
- FEN1 (flap structure-specific endonuclease 1): DTC
- BLM (BLM RecQ like helicase): DTC
- BCL2 (BCL2 apoptosis regulator): NCI
- ARSA (arylsulfatase A): DTC
- POLI (DNA polymerase iota): DTC
- NSD2 (nuclear receptor binding SET domain protein 2): DTC
- BAX (BCL2 associated X, apoptosis regulator): NCI
- UGT1A5 (UDP glucuronosyltransferase family 1 member A5): NCI
- HTT (huntingtin): DTC
- MPHOSPH8 (M-phase phosphoprotein 8): DTC
- SLCO1B1 (solute carrier organic anion transporter family member 1B1): PharmGKB
- PIM1 (Pim-1 proto-oncogene, serine/threonine kinase): DTC
- MAPK1 (mitogen-activated protein kinase 1): DTC
- RAD52 (RAD52 DNA repair protein): DTC
- ABCB1 (ATP binding cassette subfamily B member 1): PharmGKB
- ATXN2 (ataxin 2): DTC
- MBNL1 (muscleblind like splicing regulator 1): DTC
- BRCA1 (BRCA1 DNA repair associated): NCI
- NFKB1 (nuclear factor kappa B subunit 1): DTC
- GALNT14 (polypeptide N-acetylgalactosaminyltransferase 14): PharmGKB
- THPO (thrombopoietin): DTC
- TOP2A (DNA topoisomerase II alpha): inhibitor; GuideToPharmacology, NCI, TEND, TTD, TdgClinicalTrial
- RPSA (ribosomal protein SA): NCI

Compound: MITOXANTRONE
